# POU2F1 (POU class 2 homeobox 1)

Organism: Homo sapiens
Source: ChEA3 tissue library, endocrine glands
Content: genes co-expressed with the factor in samples of this tissue

Co-expressed genes (300):
POU5F1P4, RPL12P24, ASH1L, ZFYVE26, UBXN7, RP11-456P18.2, RP11-18B3.3, TEX10, WDR26, RB1CC1, TNKS2, RP11-767N6.2, ATG14, TCF24, ZNF292, UBR4, DDX6, RC3H2, UBR5, TRPM7, ATP8A2P2, MAP3K19, RLF, TSC1, RP11-393I2.2,
AP5Z1, TET3, NPM1P26, AP004290.1, LHX4, TET2, OGFOD1P1, PSMA2P1, ZNF207, CHRM4, ATP6V1C1, SLC23A1, RP11-392O18.2, PUM1, DIP2B, RP11-45M22.4, AC007279.2, KLHL24, LATS2, AC006539.3, TAF2, KHDC4, REC114, VPS41, HRH1,
APOBEC4, TRHR, LZTFL1, MICU1, RP11-417N10.3, CLK3P2, HEXB, AFF4, PRDX3P3, POU4F3, KYAT1, UAP1L1, MXD1, MYSM1, RASAL2, OR2L13, NEMP1, OSTM1, SON, CCDC83, RP11-46A10.8, ZBTB40, SAMD8, SNX8, RC3H1,
ZNF654, ARL5B, RBM15, AP004289.1, ATP6V0D1, HMGB1P7, KIDINS220, CEP162, PDC, FBXO28, KDM6A, SLC43A1, NUTM2E, WASHC5, SBNO1, SRP72P2, WDR49, DLX2, PLD6, CHD2, CHM, FREY1, GAPVD1, HMGB1P14, ADAM20,
ZNF317, XRN1, KPNA4, ADNP2, MARK2P8, RP3-522J7.5, NOC3L, CCDC17, HNRNPC, POU1F1, IQCJ, RP1-232L22__A.1, GEM, RP11-365D23.2, UTP20, CCNT2, WASHC2C, AC004945.1, RP11-14I17.1, OVGP1, ARL8B, RP11-157K17.5, TMEM38B, AC006355.3, RP3-521E19.3,
RP11-737O24.3, NFAT5, FBXW7, C8orf88, SLC12A6, QSOX2, RP11-361M10.3, NUP58, TATDN1P1, ZNF322P1, M6PR, RNF114, PEA15, ADAM11, ZBED6, RP11-430G17.1, AGFG1, WASHC2A, NUFIP2, CBX3P5, PIP5K1A, SEC61A2, SNAPC1, DIAPH3, FLCN,
CCNT1, HELZ, LCORL, TMBIM6, NEU1, RP11-345I18.4, RNF185, ZNF35, PPRC1, PPP1R15A, KLRC3, IGF2R, MARK2P17, FERP1, OGA, IMMP1LP3, CLTC, MED13, GATAD2B, ATP6V1H, HECTD2, UHMK1, GHC-602D8.2, TAS2R9, RBM27,
SLC25A44, ELL, ALKBH1, ZNF441, MTCYBP32, RP1-186E20.1, TAF5, GLMP, CTD-2540L5.9, LIN54, RRP8, DCDC2C, ZNF300, GTF2H1, CBX5P1, RP11-205A8.3, MKLN1, LGALS8, RP11-201O14.1, KRT18P4, RAPGEF6, LINGO3, CREBRF, SMG1, RP11-46A10.6,
KLHL11, RPL21P121, RAB3GAP2, ERBIN, RP11-192M23.1, LPP, BTF3P6, DMRTA1, ATP6V1B2, LAMP1, MFAP3, TAS2R10, RP11-397P13.6, CBARP, LY96, GPBP1L1, SRFBP1, RP11-101O6.2, RP11-1006G14.5, SAMD11P1, AC092641.2, MTND4P32, TMPRSS15, GLA, USP32,
OR2L2, ASXL2, ZNF79, KDM5C, CLDN24, ZNF776, RBM19, MAP7D2, SKIL, TEAD1, RPL7AP65, ST13P21, WASHC4, ARHGAP12, SLC25A6P5, CELF1, ZNF782, ZFYVE1, SWT1, SCAF8, ATP13A3, GAS2L3, RPL23AP30, CKS1BP3, SIRT1,
ATF6, KDM5B, ETNK1, BLZF1, SLC3A2, FOXD4L6, RP11-420A21.1, SLC7A5P2, RBM24, MTND4P15, OR10V2P, GALR2, FOXN2, TP53INP1, MIPEPP1, RRAGD, ZSCAN20, JMJD1C, LINS1, RP11-144O23.8, GBA1, PPT1, TUFT1, PRPS1P2, FAM53C,
SCYL2, MTND5P26, CLDN19, RP11-544O24.2, CTD-2410N18.5, UBQLN1, LPIN2, AC079112.1, TAF9, CCDC93, RAB5CP2, KIF24, ZBTB11, DNA2, PPM1D, RP11-640N20.6, CTD-2522E6.4, RP11-63K6.1, CD164, FUBP1, BRAP, ZC3H11A, CICP16, RP11-18B3.2, CIAO2AP2
